Set: Exc L2-3 Rorb Rtkn2 (id:199)
Species: Homo sapiens
Database: Enrichr library HuBMAP ASCT plus B augmented w RNAseq Coexpression
Set type: marker genes of a cell type
Resource: https://hubmapconsortium.github.io/ccf-asct-reporter/

Genes (101):
ABI2, ADGRV1, AIF1L, ARFGEF3, BCO1, C2orf72, C6orf118, CACNG4, CADPS2, CAMKV, CAMSAP3, CDS1, CFAP43, CFAP65, CGN, CKMT1A, CKMT1B, CMTM4, COBL, CSRNP3, CXADR, CXXC4, DLG3, DNAI1, EFNB3,
EPB41L4B, EPCAM, EPHA7, ERC2, FAXC, FNBP1L, FRAS1, FREM2, FZD3, HACD3, HCN4, HS6ST2, JPH1, KCNQ2, KIAA1549, KIF1A, KLHL23, LCA5, LINGO1, LOC101927745, LOC105376987, LRRC10B, MAGI1, MAGI3, MSI1,
MYO5C, NBEA, NEBL, NEO1, NOS1AP, PARD3, PBX1, PCDH20, PCDHA11, PCDHAC1, PCDHAC2, PCLO, PHF21B, PKP4, PLCB4, PLCH1, PLEKHA6, PLEKHH1, PPM1E, PPM1H, PPP1R9A, PROM1, PRR36, PTPRF, RAPGEF5,
RHPN2, RIMKLA, RMST, RSPH1, SH3GL3, SHANK2, SHROOM3, SLC16A9, SOX2, SOX21, SPTBN2, STOX1, STRBP, STXBP5L, SYT13, TIGD4, TOM1L1, TOX3, TRIM2, TTLL6, USP54, VANGL2, WNK2, WWC1, ZBBX,
ZNF664
